GOBP_APICAL_PROTEIN_LOCALIZATION
Homo sapiens, MSigDB 2026.2.Hs, GO biological process

apical protein localization

Exact source: GO:0045176

Members (11):
SHROOM3, GOPC, INSC, RDX, VANGL2, ACTB, MAL, JAM3, CELSR1, SHROOM2, ATP8B1
